# Neonatal Alloimmune Thrombocytopenia

Organism: Homo sapiens
Source: Rat Genome Database disease ontology annotations
Evidence codes: EXP inferred from experiment; IAGP association of genotype and phenotype

A condition in newborns caused by immunity of the mother to PLATELET ALLOANTIGENS on the fetal platelets. The PLATELETS, coated with maternal ANTIBODIES, are destroyed and removed by the fetal MONONUCLEAR PHAGOCYTE SYSTEM. Affected infants may have INTRACRANIAL HEMORRHAGES.

Genes annotated directly (2):
- ITGB3 (integrin subunit beta 3): EXP from CTD PMID:2257303; IAGP from ClinVar PMID:28370162
- ITGA2B (integrin subunit alpha 2b): IAGP from ClinVar PMID:25741868

Further genes annotated to more specific terms (1):
ITGA2

Identifier: DOID:9003340
Synonyms: FETAL AND NEONATAL ALLOIMMUNE THROMBOCYTOPENIA; NAIT; Neonatal Alloimmune Thrombocytopenias; Neonatal Thrombocytopenia; Neonatal Thrombocytopenias
Parent terms: is a thrombocytopenia due to platelet alloimmunization; is a Infant, Newborn, Diseases
Child terms with annotated genes: Fetomaternal alloimmune thrombocytopenia 3 (1); Fetomaternal alloimmune thrombocytopenia 2 (1); Fetomaternal alloimmune thrombocytopenia 1 (1)
